Transcription factor: NFX1 (nuclear transcription factor, X-box binding 1)
Species: Homo sapiens
Database: ChEA3 tissue library, brain
Content: genes co-expressed with the factor in samples of this tissue

Co-expressed genes (300):
ZC3H11D, KYNU, FAM241A, CFAP69, FAM228B, ADAM32, FRK, FBXO15, SHISA9, RPAP2, XAF1, ASTN2, ZNF471, TMEM212, MIPOL1, HTN1, SULT1B1, SPTLC3, FSIP2, RP11-536C10.3, WDPCP, MYLK3, PARP15, TIGD1, FCRL5,
CLN5, NOPCHAP1, AKR1B15, KLRD1, CYSLTR1, TCAF2, CFLAR, ERVW-1, ATP9B, SZT2, TRAPPC3L, CCDC125, SFT2D2, REL, INTU, KCNE4, ADAMTSL3, ABCC9, MORC4, ODF2L, BLOC1S6, TPH2, ACOT11, CYP3A5, KIAA1328,
NEDD4, CCDC144A, SPATA6L, ANKRD36C, AL023806.1, REXO1L1P, AP002962.1, OPHN1, TMEM45A, ANKRD36, ZSCAN30, HLA-DQA1, RP11-749H20.3, GADL1, ATP10B, TBC1D8B, ARHGAP15, SOD2, ABCA9, KPNA5, ASB3, CCDC144BP, C4BPB, GALR1, RASEF,
ANKRD20A19P, B4GALNT2, AC008072.1, ANKRD36B, ANKRD36BP2, PUS7L, SLFN12L, POTEC, HTN3, SHPRH, EPPIN, RP11-153M7.3, ORC4, TMEM182, TOGARAM2, NXNL2, ATXN3, ZNF37A, DELEC1, CFAP54, LINC02898, APOL4, CCDC122, PCDHA4, RDH16,
RP11-484L7.2, DNAJC10, CCDC169, MAB21L3, ACSM2B, LDHAL6CP, PEAK1, CYB5R4, ACSM2A, RP11-455G16.1, CTD-2554C21.2, PPP1R12A, MPV17L, CCDC30, BDP1, CAPS2, NAV3, CSPG4P12, OLA1P3, KCNV1, ZNF638, TPTEP1, IGFL4, POU2AF1, TBC1D8,
ALPK1, ABCA6, TTN, CCDC88A, CPLANE1, MAGI2, BAZ2B, WTIP, TBC1D32, RP11-568K15.1, ANKRD20A5P, EFCAB6, DGKA, ADH4, CHD9, HTRA4, AHI1, SMG1, ZNF562, SRD5A1, HELB, AP000769.1, DMD, ABO, LHFPL5,
DPY19L2P1, PLEKHA5, CYP46A1, RP11-124L9.2, KMT2E, EYS, GBP4, VPS13B, ZNF670-ZNF695, TMC2, TEX35, FAM153B, TECRL, RP1-76C18.1, SLC22A25, ANKRD20A2P, TAC4, UNC80, PNISR, EFCAB3, ZNF292, DMAC1P1, UBE3A, GLB1L3, UGGT2,
SDCCAG8, CSMD3, IMPDH1P11, ZNF519, ANKRD20A3P, MCF2L2, SCART1, MTRFR, CCDC57, TFPI, RIF1, ZNF37BP, SERPINA10, CCDC171, APOL6, ANKRD20A1, RP11-453N18.1, FMO5, STK3, LCLAT1, PGM5P2, CCDC90B, ANKRD12, CSMD1, CCDC66,
RP11-307A17.2, CCDC186, VNN3P, CCDC144CP, N4BP2L2, POLR2J3, CATSPER2, REV3L, KLF8, HYDIN2, GSG1, NTRK3, ADGRB3, OPRM1, NPIPB5, PCLO, MYORG, ARID4A, SLC38A6, CTCFL, ASPA, RP11-12A20.7, MCTP2, SMG1P1, FNTA,
ERC2, JMJD1C, SMG1P3, TPCN2, SHC4, RGPD5, KMT2C, AL354822.1, ZNF382, CPN2, NEMF, CYB5R5, FTO, ANKRD30B, KCNK6, AC008565.1, GOLGB1, HLA-V, BCLAF3, RBM25, NOS1, ZNF571, DNM1P51, PATE4, KIR3DX1,
TRPM7, ANKRD26, CCSER1, CEP290, MPDZ, DLGAP2, BMS1P1, LUC7L3, FAM153A, FAM47E, RSRP1, ASB4, SYTL2, LST1, SLC5A1, ALG11, RP11-47I22.4, GOLGA8A, HSD17B2, RBM28, POU5F2, KCNB1, DDHD1, FAM153CP, SPP2,
SLC14A2, SKINT1L, VPS13C, NIBAN3, PLA2G7, L2HGDH, AGO3, CA5B, COL24A1, RAD50, ANKRD20A4P, OPRD1, AC097721.1, RP11-556G22.1, HNRNPA1P54, ZNF493, ZNF736, ANKLE1, C4orf36, TEX9, AGBL4, GCC2, PHC3, CDC42BPA, SGK3
